Organism: Homo sapiens
Source: Human Phenotype Ontology gene annotations

Genes with this phenotype in their diseases (1):
- BCKDK (branched chain keto acid dehydrogenase kinase): branched-chain keto acid dehydrogenase kinase deficiency (OMIM:614923, 20/21)

Phenotype: Decreased CSF valine concentration
Any decreased amount from normal of valine in the cerebrospinal fluid.
Identifier: HP:0500188
Synonyms: Low valine levels in cerebrospinal fluid
Parent terms: is a Abnormal CSF valine concentration
